CCR chemokine receptor binding (GO:0048020)
Rattus norvegicus, miEAA, GO Annotations indirect mature

microRNAs (2):
rno-miR-190a-5p, rno-miR-27b-3p
